# dihydropyrimidine dehydrogenase (NADP+) activity

Organism: Homo sapiens
Source: Gene Ontology annotations
Aspect: molecular function
Evidence codes: IBA biological aspect of ancestor; IDA direct assay; IEA electronic annotation; IMP mutant phenotype; ISS sequence or structural similarity

Catalysis of the reaction: 5,6-dihydrouracil + NADP+ = uracil + NADPH + H+.

Genes annotated directly (1):
- DPYD (dihydropyrimidine dehydrogenase): enables, IDA PMID:10410956; IMP PMID:11988088; IDA PMID:1512248; IDA PMID:18075467; 6 more

Identifier: GO:0017113
Synonyms: dihydropyrimidine dehydrogenase activity
Parent terms: is a oxidoreductase activity, acting on the CH-CH group of donors, NAD or NADP as acceptor
